Set: LPAR6
Species: Homo sapiens
Database: Enrichr library BioPlex 2017
Set type: proteins that physically interact with the named protein or belong to its complex
Resource: http://bioplex.hms.harvard.edu/

Genes (30):
PKP2, ATL2, DEGS1, PTPRD, HYCC1, ARL5B, RAB32, SLC7A3, KDELR3, ATL3, DMD, MTX3, ABCB8, TMEM184B, TSPAN15, PDXDC1, JAK1, SLC38A2, NDUFC2, ARL6IP5, SLC25A24, LMBRD2, STX10, STK17B, ORAI1,
ABHD17A, MT-ND1, CAV1, SFXN5, LPCAT3
